Gene set: Stearic acid
Species: Homo sapiens
Database: Harmonizome dataset HMDB Metabolites of Enzymes
Description: A C18 straight-chain saturated fatty acid component of many animal and vegetable lipids. As well as in the diet, it is used in hardening soaps, softening plastics and in making cosmetics, candles and plastics. (Chemical Entities of Biological Interest Ontology, CHEBI_28842)
Link: http://www.hmdb.ca/metabolites/HMDB00827
Set type: metabolite
Association: protein-metabolite associations by manual literature curation
Measurement: association by literature curation

Genes (66):
- ACER1 (alkaline ceramidase 1)
- ACER2 (alkaline ceramidase 2)
- ACOT1 (acyl-CoA thioesterase 1)
- ACOT2 (acyl-CoA thioesterase 2)
- ACOT4 (acyl-CoA thioesterase 4)
- ACOT7 (acyl-CoA thioesterase 7)
- ACOT8 (acyl-CoA thioesterase 8)
- ACY1 (aminoacylase 1)
- ACY3 (aminoacylase 3)
- ACYP1 (acylphosphatase 1)
- ACYP2 (acylphosphatase 2)
- ASAH1 (N-acylsphingosine amidohydrolase 1)
- ASAH2 (N-acylsphingosine amidohydrolase 2)
- ASAH2B (N-acylsphingosine amidohydrolase 2B)
- ASPA (aspartoacylase)
- ASPG (asparaginase)
- BAAT (bile acid-CoA:amino acid N-acyltransferase)
- BCHE (butyrylcholinesterase)
- CEL (carboxyl ester lipase)
- CES1 (carboxylesterase 1)
- CES2 (carboxylesterase 2)
- CES3 (carboxylesterase 3)
- CES5A (carboxylesterase 5A)
- CLC (Charcot-Leyden crystal galectin)
- CPT1B (carnitine palmitoyltransferase 1B)
- FASN (fatty acid synthase)
- HIPK1 (homeodomain interacting protein kinase 1)
- LGALS13 (galectin 13)
- LIPC (lipase C, hepatic type)
- LIPE (lipase E, hormone sensitive type)
- LIPF (lipase F, gastric type)
- LIPG (lipase G, endothelial type)
- LPL (lipoprotein lipase)
- OLAH (oleoyl-ACP hydrolase)
- PLA2G10 (phospholipase A2 group X)
- PLA2G12A (phospholipase A2 group XIIA)
- PLA2G1B (phospholipase A2 group IB)
- PLA2G2A (phospholipase A2 group IIA)
- PLA2G2D (phospholipase A2 group IID)
- PLA2G2E (phospholipase A2 group IIE)
- PLA2G2F (phospholipase A2 group IIF)
- PLA2G3 (phospholipase A2 group III)
- PLA2G4A (phospholipase A2 group IVA)
- PLA2G4B (phospholipase A2 group IVB)
- PLA2G4C (phospholipase A2 group IVC)
- PLA2G4D (phospholipase A2 group IVD)
- PLA2G4E (phospholipase A2 group IVE)
- PLA2G4F (phospholipase A2 group IVF)
- PLA2G5 (phospholipase A2 group V)
- PLA2G6 (phospholipase A2 group VI)
- PLB1 (phospholipase B1)
- PLIN2 (perilipin 2)
- PNLIP (pancreatic lipase)
- PNLIPRP1 (pancreatic lipase related protein 1)
- PNLIPRP2 (pancreatic lipase related protein 2 (gene/pseudogene))
- PNLIPRP3 (pancreatic lipase related protein 3)
- PNPLA2 (patatin like domain 2, triacylglycerol lipase)
- PNPLA3 (patatin like domain 3, 1-acylglycerol-3-phosphate O-acyltransferase)
- PNPLA4 (patatin like domain 4, phospholipase and triacylglycerol lipase)
- PNPLA6 (patatin like domain 6, lysophospholipase)
- PNPLA8 (patatin like domain 8, phospholipase A2)
- PPARG (peroxisome proliferator activated receptor gamma)
- SLC27A1 (solute carrier family 27 member 1)
- SLC27A3 (solute carrier family 27 member 3)
- SLC27A4 (solute carrier family 27 member 4)
- SLC27A6 (solute carrier family 27 member 6)
